small presphenoid bone
Mus musculus, Mouse Genome Informatics, Mammalian Phenotype annotations of single-gene genotypes

reduced size of the anterior part of the body of the sphenoid bone in front of the basisphenoid; it is usually a separate bone in the young or fetus, but becomes a part of the sphenoid in the adult

Identifier: MP:0030383
Synonyms: decreased presphenoid bone size; reduced presphenoid bone size
Parent terms: is a abnormal presphenoid bone morphology
Child terms with annotated genes: presphenoid bone hypoplasia (8); short presphenoid bone (1)

Genes whose perturbation gives this phenotype (10):
- Arid5b (AT-rich interaction domain 5B): Arid5b<Gt(ROSA)75Sor>/Arid5b<Gt(ROSA)75Sor> PMID:17143286
- Csrnp1 (cysteine-serine-rich nuclear protein 1): Csrnp1<Gt(ROSA)80Sor>/Csrnp1<Gt(ROSA)80Sor> PMID:17143286
- Dlx5 (distal-less homeobox 5): Dlx5/Dlx6<tm1Levi>/Dlx5/Dlx6<tm1Levi> PMID:12434331
- Dlx6 (distal-less homeobox 6): Dlx5/Dlx6<tm1Levi>/Dlx5/Dlx6<tm1Levi> PMID:12434331
- Fgfr3 (fibroblast growth factor receptor 3): Fgfr3<tm3.1Cxd>/Fgfr3<tm3.1Cxd> PMID:10587515
- Schip1 (schwannomin interacting protein 1): Schip1<Gt(ROSA)77Sor>/Schip1<Gt(ROSA)77Sor> PMID:17143286
- Sgpl1 (sphingosine phosphate lyase 1): Sgpl1<Gt(ROSA)78Sor>/Sgpl1<Gt(ROSA)78Sor> PMID:17143286
- sho (shorthead): sho/sho PMID:13893329
- Tiparp (TCDD-inducible poly(ADP-ribose) polymerase): Tiparp<Gt(ROSA)79Sor>/Tiparp<Gt(ROSA)79Sor> PMID:17143286
- Zfp950 (zinc finger protein 950): Zfp950<Gt(ROSA)76Sor>/Zfp950<Gt(ROSA)76Sor> PMID:17143286

Further genes annotated to more specific terms (9):
- Alx1 (ALX homeobox 1)
- Arl6 (ADP-ribosylation factor-like 6)
- Chrd (chordin)
- Gsc (goosecoid homeobox)
- Memo1 (mediator of cell motility 1)
- Mks1 (MKS transition zone complex subunit 1)
- Mn1 (Mn1 proto-oncogene, transcriptional regulator)
- Tmem107 (transmembrane protein 107)
- Vax1 (ventral anterior homeobox 1)
